GO term: antigen processing and presentation
Species: Sus scrofa
Database: Gene Ontology annotations
Description: The process in which an antigen-presenting cell expresses antigen (peptide or lipid) on its cell surface in association with an MHC protein complex.
Identifier: GO:0019882
Synonyms: antigen presentation; antigen processing
Parent terms: is a immune system process
Child terms with annotated genes: antigen processing and presentation via MHC class Ib (13); antigen processing and presentation of peptide or polysaccharide antigen via MHC class II (13); antigen processing and presentation of endogenous antigen (15); antigen processing and presentation of exogenous antigen (15); antigen processing and presentation of peptide antigen (32)
Aspect: biological process
Evidence codes: IBA biological aspect of ancestor; IEA electronic annotation

Genes annotated directly (2):
- CD74 (CD74 molecule): involved in, IEA; IBA
- WDFY4 (WDFY family member 4): involved in, IBA

Genes annotated directly: involved in, IEA (22):
- P15981
- SLA-3 (swine leukocyte antigen complex, class I, member 3)
- RAB5B (RAB5B, member RAS oncogene family)
- SLA-1
- RAB32 (RAB32, member RAS oncogene family)
- SLA-DQA (swine leukocyte antigen complex, class II, DQ alpha)
- A0ABB5UQ16
- RAB27A (RAB27A, member RAS oncogene family)
- RAB8B (RAB8B, member RAS oncogene family)
- SLA-DMB (swine leukocyte antigen complex, class II, DM beta)
- P15980
- HLA-DOB
- RAB4A (RAB4A, member RAS oncogene family)
- P15983
- SLA-DQB1 (swine leukocyte antigen complex, class II, DQ beta 1)
- SLA-DRB1 (swine leukocyte antigen complex, class II, DR beta 1)
- SLA-DOA (swine leukocyte antigen complex, class II, DO alpha)
- SLA-8 (swine leukocyte antigen complex, class I, member 8)
- SLA-2 (swine leukocyte antigen complex, class I, member 2)
- K7GLN3
- HLA-DRA
- SLA-DMA (swine leukocyte antigen complex, class II, DM alpha)

Further genes annotated to more specific terms (28):
- CTSS (cathepsin S)
- A0A287B6K9
- CALR (calreticulin)
- AP3B1 (adaptor related protein complex 3 subunit beta 1)
- AZGP1 (alpha-2-glycoprotein 1, zinc-binding)
- CTSV (cathepsin V)
- TAPBP (TAP binding protein)
- PDIA3 (protein disulfide isomerase family A member 3)
- ERAP1 (endoplasmic reticulum aminopeptidase 1)
- CD1E (CD1e molecule)
- CD27 (CD27 molecule)
- TAP1 (transporter 1, ATP binding cassette subfamily B member)
- CD1D (CD1d molecule)
- A0A286ZLI7
- MARCHF8 (membrane associated ring-CH-type finger 8)
- ERAP2 (endoplasmic reticulum aminopeptidase 2)
- IFI30 (IFI30 lysosomal thiol reductase)
- MARCHF1 (membrane associated ring-CH-type finger 1)
- TAP2 (transporter 2, ATP binding cassette subfamily B member)
- B2M (beta-2-microglobulin)
- CD1.1 (CD1 antigen)
- MFSD6 (major facilitator superfamily domain containing 6)
- PIKFYVE (phosphoinositide kinase, FYVE-type zinc finger containing)
- CD1B
- LOC100521998 (retinoic acid early transcript 1E-like)
- ULBP1 (UL16 binding protein 1)
- LOC106508817 (retinoic acid early transcript 1E-like)
- A0A287A642
